Organism: Homo sapiens
Source: Harmonizome dataset GeneSigDB Published Gene Signatures
Set type: PubMedID
Association: gene-PubMedID associations by PubMedID of publication reporting gene signature
Measurement: association by data aggregation

Genes (23):
ABCB1, B4GALT6, BAALC, C1QTNF4, CD200, CD34, CRYGD, FZD6, GPR174, HGF, ITM2A, ITM2C, JUP, KIT, MN1, NPR3, PLAGL1, PROM1, S100Z, SORL1, TRAF5, TSPAN13, UMODL1

Set: 18378853-Table3a
Study: PMID:18378853
Link: http://genesigdb.org/genesigdb/signaturedetail.jsp?signatureId=18378853-Table3a
